Transcription factor: CBX2 (chromobox 2)
Species: Homo sapiens
Database: ChEA3 tissue library, innate immunity
Content: genes co-expressed with the factor in samples of this tissue

Co-expressed genes (300):
HNRNPA1, KIF15, SMC2, ANP32E, ANO4, LDHB, STMN1, SUPT16H, RAD54B, NSD2, SSRP1, CSNK2A1, IPO5, ELOVL6, OXCT1, HNRNPU, CIT, PARP1, ANP32A, CENPF, SMARCC1, HMGB1, NKAIN2, PTGES3, USP13,
NCAPG2, MFAP3L, CBX3, GLRB, MCM4, PPM1E, RAD21, PAICS, CAND1, MGAT3, DLGAP5, HNRNPD, CKAP5, HSPD1, SKA2, ODF2, TUBB, PFKM, DROSHA, STAU2, UHRF1, GAS2, ADNP, MDC1, RAPGEF5,
TOMM20, ARHGAP19, SHISA7, NONO, PRKDC, EPHB4, RPL7L1, ARHGAP11A, THNSL1, TNPO2, KPNB1, SF3B3, SDK2, CENPV, GTF2I, SRSF1, HNRNPR, CCT2, TUBA1B, LRRC20, BAZ1B, NUCKS1, NKD2, TIMELESS, TIGD4,
DENR, CBX5, INSM1, USP1, IPO9, AC012501.3, NASP, SMC1A, OCA2, VIRMA, RCCD1, KIF11, SLC25A23, PRC1, DIPK1C, HBS1L, HSP90AB1, MLEC, NUDT21, PBK, ANP32B, ALDH18A1, XPOT, TICRR, WDHD1,
SMC4, ACACA, ATAD2, ONECUT2, PANK1, PTPRS, RRM1, ACTG1, MBTPS1, SERBP1, INCENP, GCSH, NCAPD2, AARS1, NUF2, CCNB1IP1, B4GALNT1, SET, XPO1, ILF3, ERLEC1P1, TPM2, SRSF9, C9orf40, ADGRA3,
SPDL1, SUDS3, NAE1, ADAM22, CDK2AP1, TOP2B, HNRNPA2B1, AKAP1, PABPC1, CCP110, KLHL4, NNT, TOP2A, FTSJ3, SACS, TTK, BHLHE23, PRICKLE1, CSE1L, COPG2, ATRNL1, LRP8, LIG3, MSH6, PPM1G,
SF3B2, KIF4A, DHFR, SPIN4, TMPO, RBMX, SRPK1, PCBP2, BUB1, DONSON, RAB40B, GINS1, TPR, LUC7L2, DTL, ILDR2, DDX1, HDAC2, DAAM1, SMARCA4, MAP1A, KIF2C, ZNHIT6, TSLIG3B, HNRNPA3,
DUSP5P1, WASF1, PSAT1, UBE2V2, FBXW8, MNX1, PHF14, KIFC1, UNC119B, TOPBP1, TPX2, POGLUT2, PLK4, KDM1A, HES6, GPSM2, GSE1, PTCH1, RHPN2, CSPG4P10, SNRNP200, MATR3, PPAT, AC011043.1, NPEPPS,
SMC3, SIGLEC29P, HAUS6, RFC1, LIX1L, ZNF664, OLA1, TRMT11, CHML, GNAS, PTMA, TCF3, SFXN1, TCF12, SSX2IP, ETV4, HLTF, HMGB3, PARP2, MSH2, KCNQ3, PDIK1L, CAPRIN1, TMTC4, UBFD1,
SIGLEC28P, TRIM37, TMEM231, IFITM5, EHBP1, PTPN11, PKP4, LIMA1, UBTF, RPRD1A, CTCF, LANCL1, ZNF512B, E2F8, EHMT2, WDR41, PRKD1, EEF1G, LDHA, NPM1, KLHL13, SLIT1, RP11-520B13.8, CYP2C8, BMPR1A,
RP11-152F13.13, ADORA1, GOLGA2P7, HMGB2, CEP97, CSPP1, NEDD1, RPL6, ZNF146, FOXP2, TENM4, ZFP1, EEF1A1, SOX12, MSI2, STK39, PIK3R3, PRAC2, DCTN5, CYB5B, DENND5B, CHD4, KCTD3, NCAPG, B4GALT2,
C1QL4, ZMYM3, ARHGAP44, ASNS, NAP1L4, NAP1L1, ATXN7L3B, MTCL1, NUP133, DDX23, HACD3, DHX9, GPHN, CBX1, ELAVL1, TSR1, CACNB1, KNL1, EML5, EXTL3, ENO1, SIN3A, PHF6, ELAPOR2, CHAMP1
